Set: Hormone Biosynthetic Process (GO:0042446)
Species: Homo sapiens
Database: Enrichr library GO Biological Process 2026
Set type: genes annotated to a Gene Ontology biological process
Resource: http://www.geneontology.org/

Genes (28):
- HSD3B2 (hydroxy-delta-5-steroid dehydrogenase, 3 beta- and steroid delta-isomerase 2)
- CYP11B1 (cytochrome P450 family 11 subfamily B member 1)
- HSD17B3 (hydroxysteroid 17-beta dehydrogenase 3)
- HSD3B1 (hydroxy-delta-5-steroid dehydrogenase, 3 beta- and steroid delta-isomerase 1)
- AKR1B1 (aldo-keto reductase family 1 member B)
- FDX1 (ferredoxin 1)
- SRD5A3 (steroid 5 alpha-reductase 3)
- CYP17A1 (cytochrome P450 family 17 subfamily A member 1)
- TSPO (translocator protein)
- HSD17B6 (hydroxysteroid 17-beta dehydrogenase 6)
- HSD17B2 (hydroxysteroid 17-beta dehydrogenase 2)
- HSD17B8 (hydroxysteroid 17-beta dehydrogenase 8)
- ASMT (acetylserotonin O-methyltransferase)
- HSD17B11 (hydroxysteroid 17-beta dehydrogenase 11)
- CYP11A1 (cytochrome P450 family 11 subfamily A member 1)
- AANAT (aralkylamine N-acetyltransferase)
- STAR (steroidogenic acute regulatory protein)
- CYP21A2 (cytochrome P450 family 21 subfamily A member 2)
- AKR1B15 (aldo-keto reductase family 1 member B15)
- CHST9 (carbohydrate sulfotransferase 9)
- MED1 (mediator complex subunit 1)
- HSD17B7 (hydroxysteroid 17-beta dehydrogenase 7)
- HSD17B1 (hydroxysteroid 17-beta dehydrogenase 1)
- SRD5A2 (steroid 5 alpha-reductase 2)
- CHST8 (carbohydrate sulfotransferase 8)
- CYP11B2 (cytochrome P450 family 11 subfamily B member 2)
- SRD5A1 (steroid 5 alpha-reductase 1)
- CYP19A1 (cytochrome P450 family 19 subfamily A member 1)
